# hsa-miR-509-5p

Organism: Homo sapiens
Source: Harmonizome dataset TargetScan Predicted Conserved microRNA Targets
Set type: microRNA
Association: target gene-microRNA associations predicted using conserved miRNA seed sequences
Measurement: association by computational motif search

Genes (377):
SHROOM1, CCSER2, CSMD2, GOLGA1, COL6A6, SRSF11, SLC2A10, RHOT1, SNX27, BMPER, MBNL1, IPO8, EEF2K, KIF5C, ESRP1, GID8, IGF1R, FOXP1, ELOC, GALC, DCLK1, EIF5B, ANKRD50, GMFB, GPM6B,
SRSF10, SINHCAF, AGFG1, SRSF4, ZFHX2, MTHFD2, HCCS, EIF1B, NLGN1, SLC1A1, C17orf75, RAP2C, PTPN11, BTG1, G3BP2, FAM168B, FIGN, AFF3, SYNRG, WDR20, RPGRIP1L, ASB8, VIM, IQSEC2, BLTP2,
ZFAND3, OPRK1, TET1, WDFY1, GALNT7, DCLRE1B, ZFHX4, KIAA0232, GLS2, NRIP1, SCAF8, COG5, TDG, MPC1L, TAB2, PSTPIP2, SERTAD2, CDC14B, KDM4A, NFIB, GPR85, LCOR, EHD3, TRIM39, YWHAG,
LDB3, DNAAF9, SPAST, GTF2H1, KHDC4, JARID2, E2F7, GEMIN5, CEP85L, RPL22, ATP1B2, SORBS1, SYNCRIP, NFAT5, RAB6A, SLC12A8, KANSL1, DDX5, ADARB2, AP3M1, CXCR1, RNMT, MN1, ST13, ALS2,
TMEM109, RIT1, DPYSL2, XK, SLC30A4, HMGA2, MTCP1, CLCN5, ZSWIM6, TNPO1, CAMTA1, COL4A5, G6PC1, PGRMC1, TENT4A, RASAL2, SLC6A17, ARF3, PAX3, ABCC1, ELL, VPS26B, AHNAK, DENND6A, MDGA1,
RALGAPB, PEA15, OSBPL8, WAPL, TMX4, PKP2, VAT1L, SH3BP4, ATP8A2, MKLN1, RBMS3, FIGNL2, HNRNPUL1, HSPA9, ANLN, TENM1, EPB41, AEBP2, GPR155, CLU, SCN2A, SPRED2, PRR14L, LETMD1, ANK1,
TFDP2, PLEKHM1, MEIS1, SGTB, AR, NAB2, FBXW11, LRRTM3, ZC3HAV1, RIC8B, CDH6, PSIP1, DNAJA1, SCRN1, SHE, ATP9A, NDN, LMO7, USP15, USH1G, MAP9, EPB41L5, MARCKS, TMEM178A, SEPTIN11,
DNAJC3, UHMK1, WASF3, GPM6A, MACF1, EHMT1, SPOPL, RBFOX1, FNBP1, SSH1, USP27X, BMPR2, TMEM68, COPS2, CHMP7, SPATS2, DKK1, FOXG1, PPIA, PKP1, ADAR, PDCD6IP, GUCY2D, SH3BGRL2, RAB14,
VGLL4, NF1, PANK3, PTP4A1, USP9X, NUP62CL, YME1L1, ASXL3, IMPDH1, CSNK1G1, RABL3, ACTR1A, CILK1, SLC6A6, PLXNA2, MGAT4A, CCNYL1, CORO1C, SEMA3A, YTHDC1, GATC, KCMF1, STRIP1, SYVN1, DOCK3,
CALD1, CHST11, RREB1, BCL11A, USF3, MAML1, TM9SF3, ZFAND5, CHSY1, HACD3, UBE2W, UNC5C, MIER3, YWHAB, DNAJC5, ATP1B1, PICALM, LTK, EIF4E3, RAD23B, BTRC, CIT, SHISA5, RBSN, SHISA9,
TTC28, SENP7, CLCF1, RC3H1, HNF1B, ZIC1, YY1, RASGRF1, PPM1D, PPM1F, FHL1, DCC, RTL10, RTF1, NIPBL, KPNA4, CENPBD1P, ZNF687, ABCG8, KLHL18, FAM219B, WIPF3, DOCK4, SIN3A, RILPL1,
BCL2L11, ACIN1, RUNX1T1, CTDSPL, TCF12, RAB11A, PPP1CB, NAA15, METTL8, CTNND1, LRRC4, SASH1, WDR82, ATAD2B, ZBTB38, IDE, RSBN1, TNRC6B, PARVA, CADPS2, CDS2, PARD3B, USP7, DRD2, SCN9A,
TTBK1, MARCHF1, PDE7A, DACH1, PHF13, CAMK2D, SIK1, PHF21A, SLC15A2, CX3CL1, FOXM1, SLC30A7, SORT1, ZBTB46, STX1A, ARHGEF9, SETD5, RANBP2, RORA, TAOK1, ARFGEF2, C11orf87, ARID1A, RAB11FIP5, TSC1,
ANKH, RAB5B, NPAS3, ATXN1, PRKCA, USP38, RAB3IP, CHM, SLC23A2, ATXN7, ARHGAP5, WDTC1, PCARE, QKI, SLC4A4, WNK3, GREM2, ENAH, ELAVL2, MBNL3, DLGAP2, LIN54, ARID2, CAPN6, TARDBP,
UBL3, BCL11B, SEPSECS, ATXN1L, CCM2L, CREBZF, VWA1, SOCS7, SH3PXD2A, KLF12, KMT2D, SMAD2, PTPN14, PURB, PALM2AKAP2, TRPS1, RUNX1, CBX5, EIF4EBP2, VPS53, TBC1D30, PRRC2B, AAK1, BACH2, SH3PXD2B,
NFASC, SLC7A6

Link: http://www.targetscan.org/cgi-bin/targetscan/vert_70/targetscan.cgi?mirg=hsa-miR-509-5p
